FCRL5 (Homo sapiens): relations recorded in curated interaction databases

FCRL5 interacts with A2ML1 (IntAct/BioGRID) [PMID 28514442]; ACP3 (IntAct/BioGRID) [PMID 28514442]; AMOTL2 (IntAct/BioGRID) [PMID 32296183]; CAGE1 (IntAct/BioGRID) [PMID 32296183]; FCRL4 (BioGRID) [PMID 33961781]; ME1 (IntAct/BioGRID) [PMID 28514442]; MYC (BioGRID) [PMID 32140074]; SERPINB3 (IntAct/BioGRID) [PMID 28514442]; SERPINB4 (IntAct/BioGRID) [PMID 28514442]; TGM1 (IntAct/BioGRID) [PMID 28514442]; TRIM33 (BioGRID) [PMID 36261009]; USHBP1 (IntAct/BioGRID) [PMID 32296183].